Organism: Rattus norvegicus
Source: Reactome, Enrichment Map gene sets
Note: members projected from human orthologs

Genes (12):
Grb2, Il15, Il15ra, Il2rb, Jak1, Jak3, Shc1, Sos1, Sos2, Stat3, Stat5a, Stat5b

Pathway: Interleukin-15 signaling
Identifier: R-RNO-8983432.1
